Organism: Gallus gallus
Source: Gene Ontology annotations
Aspect: molecular function
Evidence codes: IBA biological aspect of ancestor; IEA electronic annotation

Genes annotated directly (2):
- IL6R: contributes to, IEA
- IL6ST (interleukin 6 signal transducer): contributes to, IBA; IEA

GO term: interleukin-6 receptor activity
Combining with interleukin-6 and transmitting the signal from one side of the membrane to the other to initiate a change in cell activity.
Identifier: GO:0004915
Synonyms: IL-6 receptor activity; IL-6R
Parent terms: is a cytokine receptor activity
